PMC9220854-jciinsight-7-153045-s290.xlsx-Lgr5 Stem cells-Basak2017 UP-in-active-cycling-Lgr5 Pos
Homo sapiens, Enrichr library Rummagene signatures

Study: PMC9220854
Set type: gene sets mined from supplementary tables of open-access papers
Resource: https://rummagene.com/

Labelled up (233):
AAAS, AACS, ACADSB, ACAT2, ACSS1, AGR2, AHCY, AK4, AK4P3, ALDOA, ANXA13, ANXA4, ARHGAP19, ATG9B, AURKA, B3GNT7, BANF1, BIRC5, BUB3, C1QBP, CAD, CARD11, CCNB1, CCNB2, CCND2,
CDC25B, CDCA8, CDK1, CENPA, CENPW, CKB, CKS1B, CKS2, CMAS, CPOX, CTH, CTPS1, CYP51A1, DDT, DDTL, DHCR7, DMBT1, DNPH1, DUT, DYNLL1, E2F4, EGLN3, EIF4EBP1, EIF5A, EIF5AL1,
ERH, ERN2, ESPL1, ETV4, ETV5, FABP2, FABP5, FABP5P3, FADS3, FAM117B, FAM162A, FAM3D, FASN, FBL, FDFT1, FDPS, FKBP11, FXYD3, GALE, GALNT12, GALNT6, GAPDH, GCAT, GCNT3, GEMIN6,
GJB3, GLS2, GMDS, GOLM1, GOT2, GP1BB, GPX2, GSR, H2AX, H2AZ1, HIGD1A, HIRIP3, HMGCR, HMGCS1, HNRNPD, HSPA1A, HSPD1, HSPE1, IFITM2, IFITM3, INCENP, INSIG1, ISX, KCNN4, KLK1,
KPNA2, L1CAM, LBR, LDHA, LDLR, LMNB1, LONP1, LRP8, LSM4, LSM7, LSS, LYAR, MCM3, METRN, MFSD2A, MIF, MMAB, MRPS5, MRTO4, MSMO1, MTHFD1L, MTHFD2, MVD, MVK, MYB,
NAP1L1, NARS1, NHP2, NLRP6, NME1, NME1-NME2, NME2, NME2P1, NMRAL1, NOP10, NOP56, NOXA1, NPM1, NQO1, NSDHL, NUCLEOLIN, NUP188, NUP85, OXCT1, P4HA1, PAPLN, PCK2, PCSK9, PDIA5, PDIA6,
PDK1, PFKL, PFKP, PGAM1, PGAM4, PGK1, PGM1, PGM2, PHB1, PHF5A, PHGDH, PHLDA2, PIMREG, PIR, PKN3, PLK1, PLP2, POC1A, PPP1R14B, PRELID1, PSAT1, PSME3, PTHLH, RAN, RANBP1,
RANGRF, RGCC, RPIA, RPL27, RPS2, RRAGA, RSU1, S100A14, S100A6, SAE1, SCD, SEC61B, SHMT1, SHMT2, SLC16A3, SLC1A4, SLC29A1, SLC2A1, SNRPD2, SNRPF, SNRPG, SNRPGP15, SPAG5, SPINK4, SPIRE1,
SPRR2A, SPRR2B, SPRR2D, SPRR2E, SPRR2F, SPRR2G, SREBF2, STC2, STING1, TAGLN2, TBL3, TCOF1, TFF3, THRAP3, TICRR, TM7SF2, TMEM97, TMSB10, TOMM5, TOMM6, TOP2A, TPI1, TSFM, TSPAN1, TUBB4B,
TWF2, UBE2C, UBE2S, UTP14A, UTP14C, VSTM2L, WARS1, YBX3
